Organism: Pseudomonas aeruginosa PAO1
Source: Gene Ontology annotations
Aspect: molecular function
Evidence codes: IEA electronic annotation

Genes annotated directly (1):
- PA4478 (hypothetical protein): enables, IEA

GO term: UTP diphosphatase activity
Catalysis of the reaction: UTP + H2O = UMP + H+ + diphosphate.
Identifier: GO:0036221
Synonyms: uridine triphosphate pyrophosphohydrolase activity
Parent terms: is a nucleoside triphosphate diphosphatase activity
